Organism: Homo sapiens
Source: miEAA, miRWalk GO mature

microRNAs (113):
hsa-miR-101-5p hsa-miR-96-5p hsa-miR-7-5p hsa-miR-302b-3p hsa-miR-378a-3p hsa-miR-128-3p hsa-miR-1301-3p hsa-miR-93-3p hsa-miR-122-5p hsa-miR-21-5p hsa-miR-324-3p hsa-miR-185-5p hsa-miR-140-3p hsa-miR-192-5p hsa-miR-23b-3p hsa-miR-423-3p hsa-miR-18a-3p hsa-miR-16-5p hsa-let-7b hsa-miR-29a-3p hsa-miR-744-5p hsa-miR-186-5p hsa-miR-10a-5p hsa-miR-454-5p hsa-miR-30b-5p
hsa-miR-296-3p hsa-miR-26a-5p hsa-miR-204-5p hsa-miR-181a-5p hsa-let-7b-5p hsa-miR-320c hsa-miR-454-3p hsa-let-7a-5p hsa-miR-519a-3p hsa-miR-708-5p hsa-miR-30d-5p hsa-miR-484 hsa-miR-320a-3p hsa-miR-193b-3p hsa-miR-93-5p hsa-miR-671-5p hsa-miR-342-3p hsa-miR-29c-3p hsa-miR-30c-5p hsa-miR-29b-3p hsa-miR-760 hsa-miR-98-5p hsa-miR-215-5p hsa-miR-15a-5p hsa-miR-302c-3p
hsa-miR-125a-5p hsa-miR-1226-3p hsa-miR-184 hsa-miR-200a-3p hsa-miR-331-3p hsa-miR-221-3p hsa-miR-145-5p hsa-miR-324-5p hsa-miR-302d-3p hsa-miR-182-5p hsa-miR-1260b hsa-miR-141-3p hsa-miR-425-5p hsa-miR-101-3p hsa-miR-107 hsa-miR-26b-5p hsa-let-7c-5p hsa-miR-200b-3p hsa-miR-34a-5p hsa-let-7e-5p hsa-miR-200c-3p hsa-miR-188-5p hsa-miR-30a-5p hsa-miR-302a-3p hsa-miR-429
hsa-miR-130b-3p hsa-miR-103a-3p hsa-miR-143-3p hsa-miR-1296-5p hsa-miR-33a-5p hsa-miR-877-5p hsa-miR-203a-3p hsa-miR-222-3p hsa-miR-320b hsa-miR-421 hsa-miR-106a-5p hsa-miR-877-3p hsa-miR-32-5p hsa-miR-92a-3p hsa-miR-27a-3p hsa-miR-335-5p hsa-miR-205-5p hsa-miR-1229-3p hsa-miR-142-3p hsa-miR-20a-5p hsa-miR-375-3p hsa-miR-155-5p hsa-miR-373-3p hsa-miR-124-3p hsa-miR-30e-5p
hsa-miR-149-3p hsa-miR-1-3p hsa-miR-125b-5p hsa-miR-183-5p hsa-miR-149-5p hsa-miR-451a hsa-miR-106b-5p hsa-miR-9-5p hsa-miR-19b-3p hsa-miR-423-5p hsa-miR-193a-3p hsa-miR-615-3p hsa-miR-17-5p

microRNA set: GO0006464 cellular protein modification process
